OMIM Gene-Disease Associations
Organism: Homo sapiens
Source: Harmonizome
Disease- or phenotype-causing gene mutations for heritable human diseases or phenotypes curated from biomedical publications

dimethylglycine dehydrogenase deficiency: DMGDH
  Dimethylglycine dehydrogenase deficiency is an extremely rare autosomal recessive glycine metabolism disorder characterized clinically in the single reported case to date by muscle fatigue and a fish-like odor. (Orphanet Rare Disease Ontology, Orphanet_243343)
bardet-biedl syndrome 7: BBS7
corneal dystrophy, fuchs endothelial, 7: FECD7
antley-bixler syndrome with genital anomalies and disordered steroidogenesis: POR
cat eye syndrome: CECR
chromosome xp21 deletion syndrome: DELXP21
ataxia, cerebellar, cayman type: ATCAY
{alkaline phosphatase, plasma level of, qtl1}: ALPQTL1
chromosome 16p11.2 duplication syndrome: DUP16P11.2
chromosome 15q11.2 deletion syndrome: DEL15Q11.2
seborrhea-like dermatitis with psoriasiform elements: ZNF750
chromosome 17q11.2 deletion syndrome, 1.4mb: DEL17Q11.2
ring dermoid of cornea: PITX2
hemochromatosis, type 4: SLC40A1
  Hemochromatosis type 4 (also called ferroportin disease) is a form of rare hereditary hemochromatosis (HH; see this term), a group of diseases characterized by excessive tissue iron deposition of genetic origin. (Orphanet Rare Disease Ontology, Orphanet_139491)
fructose intolerance: ALDOB
supranuclear palsy, progressive atypical: MAPT
heterotopia, periventricular: FLNA
nemaline myopathy 9: KLHL41
amelogenesis imperfecta, type iv: DLX3
chromosome xp11.3 deletion syndrome: DELXP11.3
17,20-lyase deficiency, isolated: CYP17A1
corneal dystrophy, fuchs endothelial, 6: ZEB1
myopathy, myofibrillar, 4: LDB3
leukodystrophy, hypomyelinating, 5: HYCC1
{hepatitis c virus infection, response to therapy of}: IFNL3
{epilepsy, juvenile myoclonic, susceptiblity to, 9}: EJM9
cap myopathy 1: TPM3
pitt-hopkins-like syndrome 2: NRXN1
telangiectasia, hereditary hemorrhagic, type 3: HHT3
autoimmune lymphoproliferative syndrome, type ii: CASP10
